# NME7

Organism: Homo sapiens
Source: Enrichr library BioPlex 2017
Set type: proteins that physically interact with the named protein or belong to its complex
Resource: http://bioplex.hms.harvard.edu/

Genes (11):
- BTRC (beta-transducin repeat containing E3 ubiquitin protein ligase)
- CSPP1 (centrosome and spindle pole associated protein 1)
- GLUL (glutamate-ammonia ligase)
- IQCN (IQ motif containing N)
- MZT1 (mitotic spindle organizing protein 1)
- MZT2B (mitotic spindle organizing protein 2B)
- PLPPR2 (phospholipid phosphatase related 2)
- PRICKLE3 (prickle planar cell polarity protein 3)
- TUBG2 (tubulin gamma 2)
- TUBGCP5 (tubulin gamma complex component 5)
- TXNDC12 (thioredoxin domain containing 12)
